Organism: Homo sapiens
Source: miEAA, GO Annotations indirect mature

microRNAs (311):
hsa-let-7b-5p, hsa-miR-103a-3p, hsa-miR-106a-5p, hsa-miR-106b-5p, hsa-miR-1203, hsa-miR-1226-5p, hsa-miR-1237-5p, hsa-miR-124-3p, hsa-miR-1245b-3p, hsa-miR-1250-3p, hsa-miR-1250-5p, hsa-miR-1252-5p, hsa-miR-125b-5p, hsa-miR-1260b, hsa-miR-1273h-5p, hsa-miR-128-3p, hsa-miR-1289, hsa-miR-129-5p, hsa-miR-1295b-3p, hsa-miR-130a-3p, hsa-miR-130b-3p, hsa-miR-132-3p, hsa-miR-142-5p, hsa-miR-143-3p, hsa-miR-144-3p,
hsa-miR-1468-3p, hsa-miR-149-3p, hsa-miR-149-5p, hsa-miR-151a-3p, hsa-miR-153-5p, hsa-miR-16-5p, hsa-miR-17-5p, hsa-miR-181a-5p, hsa-miR-181b-5p, hsa-miR-181c-5p, hsa-miR-181d-5p, hsa-miR-1827, hsa-miR-186-5p, hsa-miR-18a-3p, hsa-miR-1910-3p, hsa-miR-196a-5p, hsa-miR-197-3p, hsa-miR-19a-3p, hsa-miR-19b-3p, hsa-miR-203a-3p, hsa-miR-205-5p, hsa-miR-2054, hsa-miR-208a-5p, hsa-miR-208b-5p, hsa-miR-20a-5p,
hsa-miR-20b-5p, hsa-miR-212-3p, hsa-miR-216a-3p, hsa-miR-216b-5p, hsa-miR-22-5p, hsa-miR-224-3p, hsa-miR-224-5p, hsa-miR-2276-5p, hsa-miR-2278, hsa-miR-2392, hsa-miR-26b-5p, hsa-miR-298, hsa-miR-29a-3p, hsa-miR-29a-5p, hsa-miR-301a-3p, hsa-miR-301b-3p, hsa-miR-302b-5p, hsa-miR-302c-5p, hsa-miR-302d-5p, hsa-miR-3064-5p, hsa-miR-3065-5p, hsa-miR-30a-5p, hsa-miR-30b-3p, hsa-miR-31-3p, hsa-miR-3119,
hsa-miR-3120-3p, hsa-miR-3120-5p, hsa-miR-3125, hsa-miR-3126-5p, hsa-miR-3140-3p, hsa-miR-3145-3p, hsa-miR-3148, hsa-miR-3158-3p, hsa-miR-3173-3p, hsa-miR-3180-5p, hsa-miR-3185, hsa-miR-3190-3p, hsa-miR-3192-5p, hsa-miR-3198, hsa-miR-3199, hsa-miR-320a-3p, hsa-miR-324-5p, hsa-miR-329-3p, hsa-miR-329-5p, hsa-miR-331-3p, hsa-miR-335-5p, hsa-miR-339-5p, hsa-miR-33a-5p, hsa-miR-33b-5p, hsa-miR-340-5p,
hsa-miR-3529-3p, hsa-miR-3609, hsa-miR-3613-3p, hsa-miR-3614-5p, hsa-miR-3617-3p, hsa-miR-362-3p, hsa-miR-3622a-5p, hsa-miR-365a-5p, hsa-miR-365b-5p, hsa-miR-3664-5p, hsa-miR-3666, hsa-miR-3680-3p, hsa-miR-3681-3p, hsa-miR-3689a-3p, hsa-miR-3689a-5p, hsa-miR-3689b-3p, hsa-miR-3689b-5p, hsa-miR-3689c, hsa-miR-3689e, hsa-miR-3689f, hsa-miR-3692-3p, hsa-miR-371a-5p, hsa-miR-371b-5p, hsa-miR-372-5p, hsa-miR-373-5p,
hsa-miR-374b-5p, hsa-miR-3916, hsa-miR-3920, hsa-miR-3928-3p, hsa-miR-3929, hsa-miR-4272, hsa-miR-4274, hsa-miR-4279, hsa-miR-4282, hsa-miR-4294, hsa-miR-4295, hsa-miR-4309, hsa-miR-4310, hsa-miR-4311, hsa-miR-4423-3p, hsa-miR-4438, hsa-miR-4446-5p, hsa-miR-4464, hsa-miR-4476, hsa-miR-4478, hsa-miR-4488, hsa-miR-4491, hsa-miR-450b-5p, hsa-miR-4510, hsa-miR-451b,
hsa-miR-4522, hsa-miR-4533, hsa-miR-4534, hsa-miR-454-3p, hsa-miR-455-3p, hsa-miR-4649-3p, hsa-miR-4657, hsa-miR-4659a-3p, hsa-miR-4659b-3p, hsa-miR-4660, hsa-miR-4668-5p, hsa-miR-4671-5p, hsa-miR-4687-3p, hsa-miR-4694-3p, hsa-miR-4696, hsa-miR-4697-5p, hsa-miR-4704-3p, hsa-miR-4708-5p, hsa-miR-4709-3p, hsa-miR-4717-3p, hsa-miR-4722-3p, hsa-miR-4728-5p, hsa-miR-4729, hsa-miR-4748, hsa-miR-4755-5p,
hsa-miR-4760-3p, hsa-miR-4760-5p, hsa-miR-4770, hsa-miR-4774-3p, hsa-miR-4783-3p, hsa-miR-4794, hsa-miR-4796-3p, hsa-miR-483-3p, hsa-miR-484, hsa-miR-485-5p, hsa-miR-488-5p, hsa-miR-5003-3p, hsa-miR-5006-3p, hsa-miR-5006-5p, hsa-miR-500a-3p, hsa-miR-500b-3p, hsa-miR-506-5p, hsa-miR-507, hsa-miR-5089-5p, hsa-miR-513c-5p, hsa-miR-514b-5p, hsa-miR-5197-3p, hsa-miR-5197-5p, hsa-miR-519a-3p, hsa-miR-519b-3p,
hsa-miR-519c-3p, hsa-miR-519d-3p, hsa-miR-520a-5p, hsa-miR-522-3p, hsa-miR-525-5p, hsa-miR-526b-3p, hsa-miR-548ah-5p, hsa-miR-548aj-5p, hsa-miR-548aw, hsa-miR-548az-5p, hsa-miR-548f-5p, hsa-miR-548g-5p, hsa-miR-548t-5p, hsa-miR-548x-5p, hsa-miR-552-5p, hsa-miR-557, hsa-miR-5582-5p, hsa-miR-5584-5p, hsa-miR-5589-3p, hsa-miR-5590-3p, hsa-miR-5683, hsa-miR-5690, hsa-miR-5696, hsa-miR-577, hsa-miR-579-3p,
hsa-miR-592, hsa-miR-597-5p, hsa-miR-6077, hsa-miR-6088, hsa-miR-6124, hsa-miR-6127, hsa-miR-6129, hsa-miR-6130, hsa-miR-6133, hsa-miR-615-3p, hsa-miR-616-5p, hsa-miR-619-5p, hsa-miR-642a-3p, hsa-miR-642a-5p, hsa-miR-642b-3p, hsa-miR-6500-3p, hsa-miR-6501-3p, hsa-miR-6504-3p, hsa-miR-6504-5p, hsa-miR-6506-5p, hsa-miR-6510-3p, hsa-miR-6511a-5p, hsa-miR-6514-5p, hsa-miR-654-3p, hsa-miR-664a-3p,
hsa-miR-664a-5p, hsa-miR-664b-3p, hsa-miR-665, hsa-miR-6715b-3p, hsa-miR-6721-5p, hsa-miR-6727-3p, hsa-miR-6734-5p, hsa-miR-6746-5p, hsa-miR-6747-3p, hsa-miR-6758-3p, hsa-miR-6771-5p, hsa-miR-6779-5p, hsa-miR-6780a-5p, hsa-miR-6785-5p, hsa-miR-6794-3p, hsa-miR-6799-5p, hsa-miR-6807-5p, hsa-miR-6822-3p, hsa-miR-6828-5p, hsa-miR-6833-5p, hsa-miR-6834-5p, hsa-miR-6845-3p, hsa-miR-6846-5p, hsa-miR-6848-5p, hsa-miR-6859-5p,
hsa-miR-6875-3p, hsa-miR-6875-5p, hsa-miR-6876-5p, hsa-miR-6881-3p, hsa-miR-6883-3p, hsa-miR-6883-5p, hsa-miR-6884-5p, hsa-miR-6888-3p, hsa-miR-6891-5p, hsa-miR-6892-3p, hsa-miR-6894-5p, hsa-miR-7106-5p, hsa-miR-7151-3p, hsa-miR-7154-3p, hsa-miR-7157-5p, hsa-miR-7160-5p, hsa-miR-744-5p, hsa-miR-760, hsa-miR-765, hsa-miR-766-5p, hsa-miR-7847-3p, hsa-miR-7977, hsa-miR-8052, hsa-miR-8055, hsa-miR-8057,
hsa-miR-8061, hsa-miR-8082, hsa-miR-8485, hsa-miR-877-3p, hsa-miR-885-3p, hsa-miR-92b-3p, hsa-miR-93-5p, hsa-miR-941, hsa-miR-942-5p, hsa-miR-944, hsa-miR-98-5p

microRNA set: protein localization to nucleolus (GO:1902570)
